# anion transport (GO:0006820)

Organism: Caenorhabditis elegans
Source: WormEnrichr library GO Biological Process AutoRIF Predicted zscore
Set type: genes predicted for the term from their co-expression with genes already linked to it

Genes (200):
unc-10, rabx-5, kin-29, lfi-1, zfh-2, rbc-1, ccch-1, mpz-1, cdap-2, unc-53, C34B4.2, tub-2, cpna-1, hir-1, mca-3, gfrl-1, olrn-1, pde-3, ncx-2, xbx-5, T23F2.2, Y70G10A.3, nhr-27, tps-1, kcc-2,
plc-1, pkc-1, C26D10.6, gcy-28, ncx-4, egl-19, ztf-17, rig-6, inx-1, hlh-11, rbf-1, pitr-1, unc-9, nep-21, unc-13, dnbp-1, unc-7, lin-14, daf-5, T12A7.2, twk-2, unc-11, unc-43, lev-10, nep-2,
unk-1, unc-103, gon-2, dgk-5, mop-25.1, nep-26, T04C9.1, dyn-1, C44H9.5, grk-2, par-1, dlk-1, qui-1, jph-1, dmsr-1, dyc-1, scpl-1, eat-6, lec-3, pes-7, mca-2, nkb-1, zyx-1, nlp-14, ptl-1,
lgc-50, Y54G2A.26, daf-4, ilcr-1, nca-2, pde-6, gap-1, egl-4, ZK121.2, gbb-1, lim-9, kin-2, tmc-1, cest-26, saeg-1, hif-1, aakg-1, kcc-1, snf-3, ace-2, klf-1, F28C1.3, itx-1, dkf-2, F46G10.2,
T01E8.1, DH11.5, bar-1, Y71G10AR.4, F32B5.6, ogdh-1, nrx-1, shl-1, nep-11, dmsr-8, tbc-14, F32B5.7, akap-1, nhr-88, kin-1, mrp-1, unc-104, ceh-18, mbl-1, mfsd-6, ckr-2, tpa-1, egl-8, rskn-2, dgk-1,
unc-14, unc-2, gei-1, B0546.3, rgs-6, klp-4, hda-4, dop-5, egl-10, camt-1, sipa-1, sma-10, twk-8, clip-1, pde-1, ampd-1, ketn-1, tax-6, abts-3, unc-80, dop-2, unc-68, unc-36, azin-1, drh-2,
pef-1, aex-3, B0303.11, pitp-1, mgl-2, aat-5, tom-1, npr-28, catp-7, trak-1, unc-82, acy-3, pde-4, nkb-3, clp-1, mig-39, F21D12.3, pat-12, gpcp-1, let-756, K02F3.2, prk-1, unc-49, pld-1, dpf-1,
T12D8.9, slo-1, pdfr-1, ZK470.2, tat-2, slo-2, madf-9, egl-2, K05F1.6, C34F6.10, mef-2, trk-1, lgc-39, ncs-2, unc-16, T28D6.5, ncr-1, ida-1, Y105C5A.15, dapk-1, glt-4, frm-3, rpy-1, vhp-1, unc-79
